Relations of Homo sapiens MR1 in MSigDB transcription factor motif sets, through Pathway Commons

MR1 has its expression controlled by ELF1; ETV4; PBX1; RUNX1; SPI1.